REP15 (Homo sapiens): relations recorded in curated interaction databases

REP15 interacts with ARID3A (IntAct/BioGRID) [PMID 32296183]; C1orf198 (BioGRID) [PMID 33961781]; CEP250 (BioGRID) [PMID 33961781]; EVI5 (IntAct/BioGRID) [PMID 32296183, 33961781]; GDAP2 (BioGRID) [PMID 33961781]; GNG11 (IntAct/BioGRID) [PMID 32296183]; MCM3AP (BioGRID) [PMID 33961781]; NEK1 (BioGRID) [PMID 33961781]; SLC4A2 (BioGRID) [PMID 33961781]; TLK2 (BioGRID) [PMID 33961781]; ZC2HC1B (BioGRID) [PMID 33961781]; ZRSR2 (IntAct/BioGRID) [PMID 32296183]; ZRSR2P1 (IntAct/BioGRID) [PMID 32296183].